# IKZF1 (IKAROS family zinc finger 1)

Organism: Homo sapiens
Source: ChEA3 tissue library, lung
Content: genes co-expressed with the factor in samples of this tissue

Co-expressed genes (300):
INPP5D, PTPRC, IL10RA, ACAP1, DEF6, ZNF831, RASAL3, PIK3IP1, SLA, ITGA4, STAT4, ZAP70, RCSD1, APBB1IP, ITK, ARHGAP25, ARHGAP9, ITGAL, PTPN22, BCL11B, PARP8, MAP4K1, LCP1, DENND1C, SP140,
TRAF3IP3, SELPLG, CYFIP2, HCLS1, PSTPIP1, SKAP1, ARHGAP45, FYN, CD48, CXCR4, CD53, TBC1D10C, SNX20, ARHGAP30, RASGRP1, FGD3, GNG2, PRKCH, PRKCQ, PRDM1, RASSF5, EVI2A, SCML4, NLRC3, NFATC2,
IL16, HERPUD2, ARHGEF3, CD96, CD5, ARAP2, PTGER4, CD37, SASH3, BTN3A1, LCK, AC013264.1, CLEC2D, PYHIN1, LSP1, SH2D2A, FCMR, TMC8, MYO1G, JAK3, RAC2, PIK3R5, DOCK2, CDC42SE2, IPCEF1,
P2RY8, RHOH, CD3E, ANKRD44, TOMM20P2, SARAF, TNFSF8, GAB3, BTG1, GIMAP4, GPR171, NLRC5, ADGRE5, LEPROTL1, IKZF3, MGAT4A, AOAH, P2RY10, CBLB, GVINP1, SH2D1A, SAMD3, ITGB7, ITGB2, CORO1A,
KLRK1, EVI2B, STK10, RNF166, STK4, IL7R, DENND2D, PPP2R5C, ARID5A, PTPN7, TRAT1, RORA, SEPTIN1, ARHGAP15, CD247, TBX21, TAP1, TSC22D3, STK17B, CD69, EMB, LIMD2, GZMM, GIMAP7, CD2,
TRBC1, ICAM3, TNFRSF1B, LCP2, LY9, IFITM1, TAGAP, TRBC2, ELF1, IL2RG, CAMK4, GIMAP1, CYTH4, RP11-75L1.2, RASSF1, ZFP36L2, CCL4, ARHGEF6, ADGRG5, IL2RB, DOCK8, MATK, PTK2B, LIME1, KMT2E,
IL21R, PTPRCAP, GBP5, CDC14A, CYTIP, GPR174, CELF2, KLRC4-KLRK1, APOBEC3G, CD84, DOCK10, GZMH, HCST, CCR5, TRAC, PIK3CG, CYLD, GIMAP1-GIMAP5, WIPF1, ABI3, HLA-C, EOMES, AKNA, APOBEC3H, SLAMF7,
PRF1, PVRIG, MBP, CEP85L, ICOS, S1PR4, PREX1, PTPN4, NKG7, SNAI3, KCNAB2, PDCD1, IL27RA, RASA2, RGS14, FNBP1, PIM1, PDE3B, TRGC2, UBASH3A, SOCS1, ARHGDIB, HLA-B, CCDC69, ITM2A,
CXCR6, JAKMIP1, CRLF3, PPM1M, PIK3R1, CD8A, KLRC4, CASP8, STAT5A, CD8B, THEMIS, RESF1, LTB, GPR65, CORO7, SIT1, ELMO1, SPATA13, SIDT1, CNOT6L, DUSP2, PPP1R16B, ZFYVE28, KCNA3, LRRC8C,
RGS1, LAPTM5, RNF125, ARRDC5, GFI1, CYTH1, MYO1F, MOB3A, CTSW, SAMSN1, PDE4B, RBL2, SYTL3, PNRC1, PTGER2, PIK3CD, CD28, PTGDR, NCR3, KLRG1, RP11-705C15.2, TANK, GIMAP5, GIMAP2, PARVG,
AL078584.1, LAX1, RP11-1094M14.8, TAPBP, IRF4, CD52, GMFG, CD6, PLCL2, FCRL6, TRGC1, CIDEB, PPP3CC, KIF21B, SP100, LPXN, TXNIP, CD200R1, IQGAP2, FAM78A, TMC6, CD3D, SLAMF1, BTN3A3, FCRL3,
CCSER2, SMAP2, TMEM229B, TIGIT, SPN, CALHM2, BMAL1, PATL2, CTB-133G6.1, ISG20, KLHL28, CST7, PTPN6, RAB8B, PRKACB, RP11-693N9.2, GPRIN3, JAML, GZMB, SUN2, HLA-A, CRTAM, IL32, FYB1, GMIP
